Set: Influenza Infection
Species: Homo sapiens
Database: Harmonizome dataset Reactome Pathways 2024
Description: An acute viral infection of the respiratory tract, occurring in isolated cases, in epidemics, or in pandemics; it is caused by serologically different strains of viruses (influenzaviruses) designated A, B, and C, has a 3-day incubation period, and usually lasts for 3 to 10 days. It is marked by inflammation of the nasal mucosa, pharynx, and conjunctiva; headache; myalgia; often fever, chills, and prostration; and occasionally involvement of the myocardium or central nervous system. (Experimental Factor Ontology, EFO_0001669)
Link: https://reactome.org/PathwayBrowser/#/R-HSA-168255
Set type: pathway
Association: protein-pathway associations from curated pathways
Measurement: association by literature curation

Genes (162):
NUP155, CPSF4, KPNA5, POM121, GRSF1, RPL13A, POLR2J, NUP133, KPNA7, ISG15, RPS11, RPL15, RPS26, NUP93, NUP88, RPL22L1, SLC25A6, RPL39, NUP62, RPS27, PARP1, POLR2D, RPS18, RPL37A, SEC13,
RANBP2, NUP205, RPL37, POLR2L, RPL21, RPS2, RPL27A, CLTC, TGFB1, RPS16, RPL35A, RPS9, GTF2F2, RPL10L, KPNB1, RPS8, RPL11, HSP90AA1, KPNA4, GTF2F1, CLTA, RPS12, RPS15A, KPNA1, RPLP0,
RPL8, NUP37, RPS7, CANX, RPL32, NUP58, RPS17, RPL12, POLR2H, BLOC1S6, RPL13, NUP153, RPS19, RPS4Y2, RPS20, RPL34, RPL17, RPS21, RPS15, RPL18, POLR2K, PABPN1, POLR2A, RPS5, RPL6,
RPS4X, NUP42, ZNF384, RPLP2, AAAS, RPL22, RPS24, RPSA, RPL3, RPL26L1, RPL36AL, KPNA3, RPL19, RPL38, NUP43, RPS29, POLR2B, UBA52, RPS25, RPS4Y1, NUP160, NUP85, KPNA2, NUP54, NDC1,
RPS27L, POLR2G, FAU, RPS3A, RPL39L, RPL10, RPS27A, RPL41, IPO5, NUP50, RAN, NUP107, RPL14, RAE1, RPL9, RPL26, DNAJC3, TPR, RPL5, PBRM1, RPLP1, NUP188, XPO1, RPS23, RPS13,
POM121C, RPS10, RPL4, RPL35, RPL36A, RPL23A, RPL36, EIF2AK2, POLR2C, POLR2I, POLR2F, HSPA1A, RPS3, RPL30, RPS6, RPL23, NUP214, RPL10A, RPL7A, RPL7, RPS28, NUP98, RPL27, RPS14, GNL3,
RPL24, NUP35, RPL18A, RPL3L, RPL31, NUP210, RPL29, SEH1L, POLR2E, RPL28, XK, CALR
